# regulation of RNA polymerase II regulatory region sequence-specific DNA binding (GO:1903025)

Organism: Homo sapiens
Source: miEAA, GO Annotations indirect mature

microRNAs (77):
hsa-let-7b-5p, hsa-miR-23b-3p, hsa-miR-6758-5p, hsa-miR-513b-3p, hsa-miR-4286, hsa-let-7i-5p, hsa-miR-3659, hsa-miR-4425, hsa-miR-6513-5p, hsa-miR-4667-3p, hsa-miR-4458, hsa-miR-4794, hsa-miR-4481, hsa-miR-1238-5p, hsa-miR-5089-5p, hsa-miR-5581-3p, hsa-miR-3184-5p, hsa-miR-6077, hsa-miR-4717-5p, hsa-miR-6743-5p, hsa-miR-4500, hsa-miR-2115-5p, hsa-miR-4758-5p, hsa-miR-6809-5p, hsa-miR-4682,
hsa-let-7c-5p, hsa-miR-3922-5p, hsa-miR-450b-3p, hsa-miR-4688, hsa-miR-615-3p, hsa-miR-6749-3p, hsa-miR-27b-3p, hsa-miR-98-5p, hsa-miR-4451, hsa-miR-513b-5p, hsa-miR-4658, hsa-miR-125b-2-3p, hsa-miR-4745-5p, hsa-miR-1470, hsa-miR-892b, hsa-miR-486-3p, hsa-miR-4691-5p, hsa-miR-3667-3p, hsa-miR-769-3p, hsa-miR-3927-3p, hsa-miR-3190-3p, hsa-miR-6728-5p, hsa-miR-6792-3p, hsa-miR-149-5p, hsa-miR-6874-3p,
hsa-miR-5695, hsa-miR-4457, hsa-miR-423-5p, hsa-let-7a-5p, hsa-miR-3943, hsa-miR-3147, hsa-miR-4469, hsa-miR-664a-5p, hsa-miR-6832-5p, hsa-miR-148b-5p, hsa-miR-6790-5p, hsa-miR-4708-3p, hsa-let-7f-5p, hsa-miR-186-5p, hsa-let-7e-5p, hsa-let-7g-5p, hsa-miR-6856-5p, hsa-miR-374a-5p, hsa-miR-27a-3p, hsa-miR-6831-5p, hsa-miR-218-5p, hsa-miR-7-5p, hsa-miR-4303, hsa-miR-4753-5p, hsa-let-7d-5p,
hsa-miR-1224-3p, hsa-miR-298
